# increased pituitary adenoma incidence

Organism: Mus musculus
Source: Mouse Genome Informatics, Mammalian Phenotype annotations of single-gene genotypes

greater than the expected number of benign neoplasms of the pituitary, occurring in a specific population in a given time period

Genes whose perturbation gives this phenotype (14):
- Aip (aryl-hydrocarbon receptor-interacting protein): Aip<Gt(RRI002)Byg>/Aip<+> PMID:20709796
- Brip1 (BRCA1 interacting protein C-terminal helicase 1): Brip1<Gt(RRI409)Byg>/Brip1<Gt(RRI409)Byg> PMID:26637282
- Cdkn1b (cyclin dependent kinase inhibitor 1B): Cdkn1b<tm1Kin>/Cdkn1b<tm1Kin> PMID:8646779; Cdkn1b<tm1Mlf>/Cdkn1b<tm1Mlf> PMID:8646781
- Cdkn2c (cyclin dependent kinase inhibitor 2C): Cdkn2c<tm1Bbd>/Cdkn2c<tm1Bbd> PMID:10880462; Cdkn2c<tm1Yxi>/Cdkn2c<tm1Yxi> PMID:9744866
- Drd2 (dopamine receptor D2): Drd2<tm1Ebo>/Drd2<tm1Ebo> PMID:9247268
- Helq (helicase, POLQ-like): Helq<Gt(RRF112)Byg>/Helq<+> PMID:24005329; Helq<Gt(RRF112)Byg>/Helq<Gt(RRF112)Byg> PMID:24005329
- Men1 (multiple endocrine neoplasia 1): Men1<tm1.1Gfk>/Men1<+> PMID:17044021; Men1<tm2.1Gfk>/Men1<+> PMID:17044021; Men1<tm1Ctre>/Men1<+> PMID:11158604
- Pomc (pro-opiomelanocortin-alpha): Pomc<tm1Low>/Pomc<tm1Low> PMID:17095588; Pomc<tm1Low>/Pomc<+> PMID:17095588
- Prdm2 (PR domain containing 2, with ZNF domain): Prdm2<tm1Shg>/Prdm2<tm1Shg> PMID:11544182; Prdm2<tm1Shg>/Prdm2<+> PMID:11544182
- Prl (prolactin): Prl<tm1Hmn>/Prl<tm1Hmn> PMID:12399440
- Rb1 (RB transcriptional corepressor 1): Rb1<tm1Brd>/Rb1<+> PMID:8134105; Rb1<tm1Tyj>/Rb1<tm2Tyj> PMID:7925270
- Rgsc1033: Rgsc1033/Rgsc1033<+>
- Rint1 (RAD50 interactor 1): Rint1<tm1Whl>/Rint1<+> PMID:17470549
- Thrb (thyroid hormone receptor beta): Thrb<tm1.1Syc>/Thrb<tm1.1Syc> PMID:15601836

Further genes annotated to more specific terms (1):
- Foxo3 (forkhead box O3)

Identifier: MP:0002041
Parent terms: is a increased pituitary gland tumor incidence; is a increased adenoma incidence
Child terms with annotated genes: increased prolactinoma incidence (3)
